Organism: Gallus gallus
Source: Gene Ontology annotations
Aspect: cellular component
Further genes annotated only to more specific terms: 525
Evidence codes: IBA biological aspect of ancestor; IEA electronic annotation

Genes annotated directly (3):
- A0A8V0X6B3: is active in, IBA
- FKBP8 (FK506 binding protein 8): is active in, IBA | located in, IEA
- SLC25A20 (solute carrier family 25 member 20): is active in, IBA

Genes annotated directly: located in, IEA (12):
ABCB6, TIMM10B, IMMT, TIMM13, BNIP3L, SDHD, LOC107056270, COX5B, TIMM8A, TOMM20, BNIP3, CIDEA

GO term: mitochondrial envelope
The double lipid bilayer enclosing the mitochondrion and separating its contents from the cell cytoplasm; includes the intermembrane space.
Identifier: GO:0005740
Parent terms: is a organelle envelope; part of mitochondrion
Child terms with annotated genes: mitochondrial permeability transition pore complex (4); mitochondrial intermembrane space (57); mitochondrial membrane (507)
